Organism: Homo sapiens
Source: Enrichr library Jensen DISEASES Curated 2025
Set type: genes associated with a disease
Resource: http://diseases.jensenlab.org/

Genes (9):
APTX, ATM, FXN, PIK3R5, PNKP, SACS, SETX, SYNE1, XRCC1

Gene list: AUTOSOMAL RECESSIVE CEREBELLAR ATAXIA
